Experiential epileptic aura
Homo sapiens, Human Phenotype Ontology gene annotations

Affective, mnemonic or composite perceptual auras with subjective qualities similar to those experienced in life but are recognized by the subject as occurring outside of actual context.

Identifier: HP:0012002
Synonyms: Experiential aura; Experiential auras
Parent terms: is a Psychic epileptic aura
Child terms with annotated genes: Focal cognitive seizure with deja vu/jamais vu (8)

Genes with this phenotype in their diseases (5):
- KCNQ2 (potassium voltage-gated channel subfamily Q member 2): Self-limited infantile epilepsy (ORPHA:306, occasional)
- KCNQ3 (potassium voltage-gated channel subfamily Q member 3): Self-limited infantile epilepsy (ORPHA:306, occasional)
- PRRT2 (proline rich transmembrane protein 2): Self-limited infantile epilepsy (ORPHA:306, occasional)
- SCN2A (sodium voltage-gated channel alpha subunit 2): Self-limited infantile epilepsy (ORPHA:306, occasional)
- SCN8A (sodium voltage-gated channel alpha subunit 8): Self-limited infantile epilepsy (ORPHA:306, occasional)

Further genes annotated to more specific terms (8):
- RELN (reelin)
- MICAL1 (microtubule associated monooxygenase, calponin and LIM domain containing 1)
- DEPDC5 (DEP domain containing 5, GATOR1 subcomplex subunit)
- NPRL3 (NPR3 like, GATOR1 complex subunit)
- GAL (galanin and GMAP prepropeptide)
- NPRL2 (NPR2 like, GATOR1 complex subunit)
- SCN3A (sodium voltage-gated channel alpha subunit 3)
- LGI1 (leucine rich glioma inactivated 1)
